Organism: Homo sapiens
Source: ChEA3 tissue library, lymphatic
Content: genes co-expressed with the factor in samples of this tissue

Co-expressed genes (300):
IGKV2-19 LL22NC03-88E1.18 CTD-2224J9.4 LGALS7B IGLV3-15 CFP VMO1 CHRNA4 IGKV2D-10 SCT IGLV3-24 IL34 IGLV8OR8-1 VN1R28P LLNLF-191E4.2 HOMER3 SCGB1C2 AC079325.6 RENBP IGHJ6 AIF1 CD5L AMHR2 C1QA TRPC2
TAC1 RP1-229K20.9 DNASE1L3 RP11-120I21.3 GDPD2 RP11-216P16.6 AF146191.6 CES1P2 AC073072.6 CABP5 RP11-68D16.1 SIGLEC26P AC112719.1 MLLT10P2 IGSF21 RP11-366M4.6 RP11-321E2.6 LGALS2 FAM187B TRIM51FP IGKC AC012671.2 RP11-75A5.1 RP11-812E19.13 RP1-43O17.2
RP11-539D10.1 CDK2AP2P3 OR7E43P EMID1 HSPD1P14 HSPE1P14 RP11-191H23.1 RAB20 CD300A IGLJ6 RP11-215I16.1 DEFB123 CPVL KRT27 COXFA4L2 IGLV4-3 RP11-407N8.4 RPL39P40 MRPL50P1 AC090283.3 SLC25A1P4 LRIT2 FTH1P14 KAZALD1 RP11-44N17.2
SEPTIN4 RP11-321E2.5 AC016908.1 UTF1 MTND1P24 IGKV2D-18 PCNPP2 AC016700.6 MED6P1 CCL14 GTF2IP22 SECTM1 RP13-34L8.7 CYP2C61P RP3-491M17.1 TMEM37 RBP7 RP11-12L8.2 RP11-767C6.1 LL22NC03-24A12.8 RP11-217F16.1 RP11-492C2.1 LRFN2 DUSP26 CST8
IGHV3-25 RP11-960H2.2 NR5A1 EXOC3L1 GP9 CST12P RP11-44F14.4 BLVRB SIGLEC21P AIF1L RP11-378I6.3 CD68 RP11-580J4.1 CTD-3187F8.12 IGKV2-28 PF4V1 RP11-963H4.2 IGSF6 VN1R87P IGLV7-46 FCGRT HAND1 FDXR SERPINB6 CXCR2P1
C1orf162 RP11-167P23.2 SIGLEC12 RP13-492C18.1 TOMM22P2 CEACAM18 PPT1 NPC2 RP11-737G21.1 MPTX1 CETP RP1-69B13.2 CCM2L RP11-812E19.14 GFRA2 OR13Z3P S100A12 PDLIM2 CTB-31N19.2 MCOLN1 ODAD3 RAB24 PWWP2B RP11-263F14.3 RP11-33E15.1
IGKV2OR22-3 LAMTOR4 LAMTOR1 FAM30B LINC02572 IGHV1-17 RAB32 NKX2-3 CNMD RP11-19P22.10 HMOX1 AL022345.11 RP5-1053E7.2 ICAM2 AC008984.7 SPI1 RP11-807H22.6 IGHV4-55 LILRB5 GUCA1C CHCT1 IFI27 IGHV1-69-2 AC012314.1 AC012314.2
AC012314.3 AC012314.4 AC012314.5 AC012314.6 GSDMD CEACAM3 FCGR3B LY96 RP11-535N6.2 C1QC AL513523.1 AL513523.2 CLC ABI3 RBP5 FCN1 COL20A1 GATD3 APOBR IGLV4-69 IGLV7-35 CFAP91 NOX5 LAG3 CARD16
TRIM51BP RNASET2 IGKV2-30 CH17-212P11.8 MS4A7 FHOD1 RP11-109G23.1 HBZP1 PMVK FAM30C RP13-52K8.1 ACP5 PTPRN2 CDH4 RP11-216M21.4 C1QB NKD2 JDP2 CAMK1G RP11-216L13.16 FXYD6 FABP3 OR4K3 PYCARD AP2A2
IGKV1-33 RP11-60E8.2 UNC93B1 CFDP1 SLC15A3 SERPINA5 IGHV3-49 IGHV3OR16-16 IGHV3OR16-13 DPP7 EGLN2 HCK RP11-203F10.1 VSTM2L IGHA1 C11orf68 NR0B2 PTGER1 CTD-3093B17.2 FLYWCH2 DHRS4L2 TIPE2 SAT2 TRAV11 PF4
FRZB CHODL CMKLR1 KRT43P HEXD TCF21 SCRN2 RP11-101K23.1 NME3 RS1 ABTB1 CST3 CTNNBL1 CSTP1 RPS4Y2 TRIM51EP RP11-364B14.3 MYO7B BATF2 PDE9A APLNR NKX2-5 RP11-160N1.11 NDUFA3P4 IGHD3-16
TBC1D3P2 CLEC3B RP11-157L3.9 SDC3 SNX2P2 HK3 LILRB2 NPDC1 CTD-2192J16.22 MTCO1P17 RP11-510P12.1 TMPRSS9 IGKV2D-40 MTND4LP12 RAB3IL1 ADORA1 RPS19BP1 RETN ABLIM2 RP11-126O22.1 BSX MTCO2P5 LY6G6F EEF1DP8 IGHV3-48

Transcription factor: HELT (helt bHLH transcription factor)
